Mycobacterium Arabinosyltransferase C (MycB embC)
Therapeutic Target Database, successful target

Gene: MycB embC
Synonyms: Probable arabinosyltransferase C
EC number: EC 2.4.2.-
Function: Arabinosyl transferase responsible for the polymerization of arabinose into the arabinan of arabinogalactan.

Drugs by highest clinical status
Approved: Ethambutol (inhibitor)
